Inh L1 LAMP5 RAB11FIP1 - Brain
Homo sapiens, Enrichr library HuBMAP ASCTplusB augmented 2022

Set type: marker genes of a cell type
Resource: https://hubmapconsortium.github.io/ccf-asct-reporter/

Genes (103):
- ABCA8 (ATP binding cassette subfamily A member 8)
- ACACB (acetyl-CoA carboxylase beta)
- ACSBG1 (acyl-CoA synthetase bubblegum family member 1)
- ADAM22 (ADAM metallopeptidase domain 22)
- ADAMTS20 (ADAM metallopeptidase with thrombospondin type 1 motif 20)
- ADAMTS4 (ADAM metallopeptidase with thrombospondin type 1 motif 4)
- ADCY4 (adenylate cyclase 4)
- ADGRL3 (adhesion G protein-coupled receptor L3)
- ADH1B (alcohol dehydrogenase 1B (class I), beta polypeptide)
- ALDH1L1 (aldehyde dehydrogenase 1 family member L1)
- ANKRD6 (ankyrin repeat domain 6)
- ASPA (aspartoacylase)
- BEST1 (bestrophin 1)
- BTNL9 (butyrophilin like 9)
- C16orf89 (chromosome 16 open reading frame 89)
- C7 (complement C7)
- CAPN3 (calpain 3)
- CARNS1 (carnosine synthase 1)
- CBX7 (chromobox 7)
- CD22 (CD22 molecule)
- CD34 (CD34 molecule)
- CDK18 (cyclin dependent kinase 18)
- CDO1 (cysteine dioxygenase type 1)
- CRISPLD2 (cysteine rich secretory protein LCCL domain containing 2)
- CSRNP3 (cysteine and serine rich nuclear protein 3)
- CYP4F11 (cytochrome P450 family 4 subfamily F member 11)
- DAAM2 (dishevelled associated activator of morphogenesis 2)
- DBP (D-box binding PAR bZIP transcription factor)
- DNAH10 (dynein axonemal heavy chain 10)
- DNAH17 (dynein axonemal heavy chain 17)
- EMCN (endomucin)
- ENPP6 (ectonucleotide pyrophosphatase/phosphodiesterase 6)
- EPHB1 (EPH receptor B1)
- ERBB3 (erb-b2 receptor tyrosine kinase 3)
- FAM184A (family with sequence similarity 184 member A)
- FAXDC2 (fatty acid hydroxylase domain containing 2)
- FLRT3 (fibronectin leucine rich transmembrane protein 3)
- FLT1 (fms related receptor tyrosine kinase 1)
- FMO3 (flavin containing dimethylaniline monoxygenase 3)
- FREM1 (FRAS1 related extracellular matrix 1)
- GPR4 (G protein-coupled receptor 4)
- GRAMD2B (GRAM domain containing 2B)
- GRM8 (glutamate metabotropic receptor 8)
- HFM1 (helicase for meiosis 1)
- HSPA2 (heat shock protein family A (Hsp70) member 2)
- ITGA8 (integrin subunit alpha 8)
- ITIH5 (inter-alpha-trypsin inhibitor heavy chain 5)
- KCND2 (potassium voltage-gated channel subfamily D member 2)
- KIAA1755 (KIAA1755)
- LDB3 (LIM domain binding 3)
- LMOD1 (leiomodin 1)
- LRRN1 (leucine rich repeat neuronal 1)
- MYH11 (myosin heavy chain 11)
- MYH7B (myosin heavy chain 7B)
- NLGN4X (neuroligin 4 X-linked)
- NOS1 (nitric oxide synthase 1)
- NOS3 (nitric oxide synthase 3)
- NUDT10 (nudix hydrolase 10)
- P2RX7 (purinergic receptor P2X 7)
- PCDHA3 (protocadherin alpha 3)
- PCDHB12 (protocadherin beta 12)
- PCDHB15 (protocadherin beta 15)
- PCDHB18P (protocadherin beta 18 pseudogene)
- PCDHB3 (protocadherin beta 3)
- PCDHB4 (protocadherin beta 4)
- PLA2G4C (phospholipase A2 group IVC)
- PLEKHG3 (pleckstrin homology and RhoGEF domain containing G3)
- PLN (phospholamban)
- PLXDC1 (plexin domain containing 1)
- PRELP (proline and arginine rich end leucine rich repeat protein)
- PTPRD (protein tyrosine phosphatase receptor type D)
- PYGM (glycogen phosphorylase, muscle associated)
- RAPGEF3 (Rap guanine nucleotide exchange factor 3)
- RASGRP3 (RAS guanyl releasing protein 3)
- RHBDL2 (rhomboid like 2)
- RP11-597D13.7
- RP5-981L23.2
- SDS (serine dehydratase)
- SEMA6A (semaphorin 6A)
- SGK3 (serum/glucocorticoid regulated kinase family member 3)
- SHE (Src homology 2 domain containing E)
- SLC14A1 (solute carrier family 14 member 1 (Kidd blood group))
- SLC38A11 (solute carrier family 38 member 11)
- SLC52A3 (solute carrier family 52 member 3)
- SRARP (steroid receptor associated and regulated protein)
- SRSF12 (serine and arginine rich splicing factor 12)
- STOX2 (storkhead box 2)
- SULT1A1 (sulfotransferase family 1A member 1)
- SYNPO2 (synaptopodin 2)
- TECTA (tectorin alpha)
- TMEM178B (transmembrane protein 178B)
- TMEM63A (transmembrane protein 63A)
- TRMT9B (tRNA methyltransferase 9B (putative))
- TRPM6 (transient receptor potential cation channel subfamily M member 6)
- TRPV3 (transient receptor potential cation channel subfamily V member 3)
- TSPAN11 (tetraspanin 11)
- TTC7B (tetratricopeptide repeat domain 7B)
- WFDC1 (WAP four-disulfide core domain 1)
- ZNF334 (zinc finger protein 334)
- ZNF366 (zinc finger protein 366)
- ZNF663P (zinc finger protein 663, pseudogene)
- ZNF704 (zinc finger protein 704)
- ZNF711 (ZFX family zinc finger ZNF711)
